Gene set: Croup
Species: Homo sapiens
Database: Harmonizome dataset DisGeNET Gene-Disease Associations
Description: A respiratory system infectious disease that involves inflammation, edema, and subsequent obstruction of the larynx, trachea, and bronchi. The disease is caused by viruses, bacteria, allergies and inhaled irritants. It is marked by episodes of difficult breathing and hoarse metallic cough in infants and young children. Croup is caused by parainfluenza virus (types 1 and 2), Influenza A and B viruses, Measles virus, adenovirus, respiratory syncytial virus, Staphylococcus and Streptococcus. (Human Disease Ontology, DOID_9395)
Link: https://www.disgenet.org/browser/0/1/0/C0010380
Set type: disease
Association: gene-disease associations curated from genetic association studies
Measurement: genetic association by data aggregation from genome-wide association and other genetic association studies

Genes (7):
SEC14L2, USO1, FLNB, CD14, CXCL8, THBS1, NXF1
